Organism: Rattus norvegicus
Source: Alliance of Genome Resources disease annotations
Evidence codes: IEA electronic annotation

Associated genes (1):
- Vps45 (vacuolar protein sorting 45 homolog): implicated via orthology, IEA based on VPS45 (Hsa), vps-45 (Cel)

Disease: severe congenital neutropenia 5
A severe congenital neutropenia characterized by neutropenia and neutrophil dysfunction, a lack of response to G-CSF, life-threatening infections, bone marrow fibrosis, and renal extramedullary hematopoiesis that has material basis in homozygous or compound heterozygous mutation in the VPS45 gene on chromosome 1q21.2.
Identifier: DOID:0112132
Synonyms: congenital neutropenia-bone marrow fibrosis-nephromegaly syndrome; congenital neutropenia-myelofibrosis-nephromegaly syndrome; SCN5; severe congenital neutropenia 5, autosomal recessive; VPS45 deficiency
Parent terms: is a severe congenital neutropenia; is a autosomal recessive disease
